# neuroblast proliferation (GO:0007405)

Organism: Homo sapiens
Source: miEAA, GO Annotations indirect mature

microRNAs (176):
hsa-miR-526b-3p, hsa-miR-5683, hsa-miR-616-3p, hsa-miR-424-5p, hsa-miR-519a-3p, hsa-miR-3652, hsa-miR-484, hsa-miR-4468, hsa-miR-143-5p, hsa-miR-195-5p, hsa-miR-3119, hsa-miR-382-3p, hsa-miR-1250-3p, hsa-miR-3657, hsa-miR-548f-3p, hsa-miR-4430, hsa-miR-504-3p, hsa-miR-7159-3p, hsa-miR-3662, hsa-miR-130b-3p, hsa-miR-18a-5p, hsa-miR-520g-3p, hsa-miR-590-3p, hsa-miR-548t-5p, hsa-miR-519d-3p,
hsa-miR-4310, hsa-miR-5006-3p, hsa-miR-1913, hsa-miR-17-5p, hsa-miR-20b-5p, hsa-miR-32-5p, hsa-miR-93-5p, hsa-miR-483-3p, hsa-miR-3155b, hsa-miR-2278, hsa-miR-5582-3p, hsa-miR-6778-3p, hsa-miR-3658, hsa-miR-6829-3p, hsa-miR-7158-5p, hsa-miR-105-5p, hsa-miR-4999-5p, hsa-miR-223-3p, hsa-miR-204-5p, hsa-miR-567, hsa-miR-186-5p, hsa-miR-6818-5p, hsa-miR-3666, hsa-miR-6764-5p, hsa-miR-548az-5p,
hsa-miR-1-3p, hsa-miR-548az-3p, hsa-miR-4669, hsa-miR-595, hsa-miR-3135b, hsa-miR-19b-3p, hsa-miR-193b-3p, hsa-miR-208b-5p, hsa-miR-6791-3p, hsa-miR-6736-3p, hsa-miR-4775, hsa-miR-5001-3p, hsa-miR-3137, hsa-miR-497-5p, hsa-miR-4503, hsa-miR-1304-3p, hsa-miR-493-3p, hsa-miR-297, hsa-miR-215-5p, hsa-miR-6840-3p, hsa-miR-630, hsa-miR-7853-5p, hsa-miR-548ar-3p, hsa-miR-6836-3p, hsa-miR-519b-3p,
hsa-miR-147a, hsa-miR-301a-3p, hsa-miR-221-3p, hsa-miR-101-3p, hsa-miR-122-5p, hsa-miR-520h, hsa-let-7b-5p, hsa-miR-4313, hsa-miR-6773-3p, hsa-miR-107, hsa-miR-302c-5p, hsa-miR-3671, hsa-miR-548e-3p, hsa-miR-324-3p, hsa-miR-140-3p, hsa-miR-6838-5p, hsa-miR-518a-5p, hsa-miR-24-1-5p, hsa-miR-106a-5p, hsa-miR-15b-5p, hsa-miR-208a-5p, hsa-miR-5698, hsa-miR-1292-3p, hsa-miR-331-3p, hsa-miR-6499-3p,
hsa-miR-20a-5p, hsa-miR-454-3p, hsa-miR-141-5p, hsa-miR-27b-3p, hsa-miR-3156-3p, hsa-miR-564, hsa-miR-192-5p, hsa-miR-223-5p, hsa-miR-124-3p, hsa-miR-891a-3p, hsa-miR-335-5p, hsa-miR-7157-5p, hsa-miR-623, hsa-miR-552-5p, hsa-miR-3651, hsa-miR-215-3p, hsa-miR-6890-3p, hsa-miR-4718, hsa-miR-421, hsa-miR-4295, hsa-miR-4301, hsa-miR-301b-3p, hsa-miR-527, hsa-miR-1537-5p, hsa-miR-6879-3p,
hsa-miR-375-3p, hsa-miR-10a-5p, hsa-miR-607, hsa-miR-4755-5p, hsa-miR-5693, hsa-miR-4781-3p, hsa-miR-519c-3p, hsa-let-7e-5p, hsa-miR-4772-3p, hsa-miR-500b-3p, hsa-miR-6732-3p, hsa-miR-892a, hsa-miR-615-3p, hsa-miR-6501-3p, hsa-miR-10b-5p, hsa-miR-1229-3p, hsa-miR-556-5p, hsa-miR-19a-3p, hsa-miR-1183, hsa-miR-106b-5p, hsa-miR-26b-5p, hsa-miR-885-5p, hsa-miR-6867-5p, hsa-miR-136-5p, hsa-miR-6771-3p,
hsa-miR-576-3p, hsa-miR-211-5p, hsa-miR-4726-3p, hsa-miR-15a-5p, hsa-miR-4695-3p, hsa-miR-6887-3p, hsa-miR-339-5p, hsa-miR-4742-3p, hsa-miR-943, hsa-miR-130a-3p, hsa-miR-6787-3p, hsa-miR-92a-3p, hsa-miR-532-3p, hsa-miR-100-5p, hsa-miR-103a-3p, hsa-miR-16-5p, hsa-miR-1915-3p, hsa-miR-6882-3p, hsa-miR-6507-5p, hsa-miR-24-2-5p, hsa-miR-7108-3p, hsa-miR-92b-3p, hsa-miR-1471, hsa-miR-3155a, hsa-miR-548a-3p,
hsa-miR-222-3p
